microRNA set: RP11-647P12.1
Species: Homo sapiens
Database: miEAA, NPInter mature

microRNAs (1):
- hsa-miR-106a-3p
